Relations of Homo sapiens SOWAHC in curated interaction databases, through Pathway Commons

SOWAHC interacts with CAPZB (BioGRID) [PMID 35271311]; CDC42 (BioGRID) [PMID 31871319]; DCAF7 (IntAct/BioGRID) [PMID 27705803, 28514442, 33961781, 35016035, 37689310]; DIAPH1 (IntAct/BioGRID) [PMID 26496610, 35271311]; KRAS (BioGRID) [PMID 34079125]; LIG4 (BioGRID) [PMID 22990118]; PCBD1 (IntAct/BioGRID) [PMID 20211142]; PFN1 (BioGRID) [PMID 35271311]; PHIP (BioGRID) [PMID 31753913]; PLEKHA4 (BioGRID) [PMID 31091453]; PRKN (BioGRID) [PMID 35256949]; PTPRF (BioGRID) [PMID 25458010]; RAC1 (BioGRID) [PMID 31871319]; RAC3 (BioGRID) [PMID 31871319]; RHOA (BioGRID) [PMID 31871319]; RHOB (BioGRID) [PMID 31871319, 34079125]; RHOC (BioGRID) [PMID 31871319]; RHOD (BioGRID) [PMID 31871319, 33961781]; RHOF (BioGRID) [PMID 31871319]; RHOG (BioGRID) [PMID 31871319]; RNF4 (BioGRID) [PMID 29180619]; SP100 (BioGRID) [PMID 31753913]; TES (BioGRID) [PMID 28378594]; XPO1 (BioGRID) [PMID 26673895]; ZRANB1 (BioGRID) [PMID 35944360].